HP_DECREASED_CIRCULATING_FREE_T3
Homo sapiens, MSigDB 2026.2.Hs, Human Phenotype Ontology

Decreased circulating free T3. A reduced concentration of free 3,3',5-triiodo-L-thyronine in the blood circulation. []

Exact source: HP:0032210

Members (6):
MADD NKX2-5 OTX2 POU1F1 SECISBP2 TRHR
